# appendage morphogenesis (GO:0035107)

Organism: Drosophila melanogaster
Source: FlyEnrichr library GO Biological Process GeneRIF
Set type: genes linked to the term through PubMed papers that mention both

Genes (15):
192347, bowl, br, C15, Dll, dve, Fas2, heph, Idgf1, Idgf2, Idgf4, Idgf6, rho, rn, shi
